InterPro Predicted Protein Domain Annotations
Organism: Homo sapiens
Source: Harmonizome
Protein domains predicted for gene products based on sequence similarity to known domain signatures

## Thiolase, conserved site
Genes: ACAA1, ACAA2, ACAT1, ACAT2, HADHB, SCP2

## Pre-mRNA 3'-end-processing endonuclease polyadenylation factor C-term
Genes: CPSF3

## Nucleoporin protein Ndc1-Nup
Genes: NDC1

## Catalase haem-binding site
Genes: CAT

## Vacuole morphology and inheritance protein 14
Genes: VAC14

## Microtubule-associated protein 4
Genes: MAP4

## Transthyretin, conserved site
Genes: TTR

## Electron transfer flavoprotein, alpha subunit
Genes: ETFA

## PIGA, GPI anchor biosynthesis
Genes: PIGA

## 3-hydroxyacyl-CoA dehydrogenase, NAD binding
Genes: CRYL1, EHHADH, HADH, HADHA

## Anaphylatoxin chemotactic receptor family
Genes: C3AR1, C5AR1

## Tachykinin/Neurokinin-like, conserved site
Genes: TAC1, TAC3, TAC4

## Nck-associated protein 1
Genes: NCKAP1, NCKAP1L

## Islet cell autoantigen Ica1, C-terminal
Genes: ICA1, ICA1L

## Serologically defined colon cancer antigen 3
Genes: ENTR1

## Kynurenine formamidase, vertebrates/fungi-type
Genes: AFMID

## P-type ATPase, subfamily IIC
Genes: ATP12A, ATP1A1, ATP1A2, ATP1A3, ATP1A4, ATP4A

## Septin 7
Genes: SEPTIN7

## Mss4/translationally controlled tumour-associated TCTP
Genes: RABIF, TPT1

## Translation elongation factor EFTs/EF1B, dimerisation
Genes: TSFM

## TonB box, conserved site
Genes: A2M

## Amidase, conserved site
Genes: FAAH, FAAH2

## Nuclear protein DGCR14
Genes: ESS2

## Myocardial zonula adherens protein
Genes: MYZAP

## Spermatid-associated protein
Genes: CBY2

## Thiolase
Genes: ACAA1, ACAA2, ACAT1, ACAT2, HADHB

## Stannin cytoplasmic
Genes: SNN

## Prothrombin/thrombin
Genes: F2

## Pyruvate kinase, active site
Genes: PKLR, PKM

## GRIP1-associated protein 1
Genes: GRIPAP1

